# EGF-domain serine glucosyltransferase activity

Organism: Rattus norvegicus
Source: Gene Ontology annotations
Aspect: molecular function
Evidence codes: IEA electronic annotation; ISO sequence orthology; ISS sequence or structural similarity

Catalysis of the reaction: UDP-alpha-D-glucose + [protein with EGF-like domain]-L-serine = UDP + [protein with EGF-like domain]-3-O-(beta-D-glucosyl)-L-serine.

Genes annotated directly (3):
- Poglut1 (protein O-glucosyltransferase 1): enables, IEA; ISS; ISO
- Poglut2 (protein O-glucosyltransferase 2): enables, ISO
- Poglut3 (protein O-glucosyltransferase 3): enables, ISS; IEA; ISO

Identifier: GO:0140561
Parent terms: is a UDP-glucosyltransferase activity
